GO term: deoxyinosine catabolic process
Species: Schizosaccharomyces pombe
Database: Gene Ontology annotations
Description: The chemical reactions and pathways resulting in the breakdown of deoxyinosine, hypoxanthine deoxyriboside.
Identifier: GO:0006149
Synonyms: deoxyinosine breakdown; deoxyinosine catabolism; deoxyinosine degradation
Parent terms: is a deoxyinosine metabolic process; is a 2'-deoxyribonucleoside catabolic process; is a purine deoxyribonucleoside catabolic process
Aspect: biological process
Evidence codes: IBA biological aspect of ancestor

Genes annotated directly (1):
- SPOM_SPAC1805.16C (purine nucleoside phosphorylase): involved in, IBA
